Relations of Homo sapiens ZFP62 in curated interaction databases, through Pathway Commons

ZFP62 interacts with ADARB1 (BioGRID) [PMID 33961781]; ANOS1 (BioGRID) [PMID 33961781]; APOBEC3C (BioGRID) [PMID 33961781]; ARHGAP24 (BioGRID) [PMID 36168627]; CCDC140 (BioGRID) [PMID 33961781]; CNBP (IntAct/BioGRID) [PMID 28514442, 33961781]; COIL (BioGRID) [PMID 34079125]; DDX21 (BioGRID) [PMID 33961781]; DGCR8 (IntAct/BioGRID) [PMID 28514442, 33961781]; DKC1 (IntAct/BioGRID) [PMID 30021884]; ESR2 (BioGRID) [PMID 29509190]; FGF13 (BioGRID) [PMID 33961781]; FGF17 (BioGRID) [PMID 33961781]; FGFBP1 (BioGRID) [PMID 33961781]; GPATCH4 (IntAct/BioGRID) [PMID 28514442, 33961781]; H1-2 (BioGRID) [PMID 33961781]; H1-3 (BioGRID) [PMID 33961781]; H1-7 (BioGRID) [PMID 33961781]; H2AB2 (BioGRID) [PMID 33961781]; H2AB3 (BioGRID) [PMID 33961781]; KNOP1 (IntAct/BioGRID) [PMID 28514442, 33961781]; KRR1 (BioGRID) [PMID 33961781]; LYAR (BioGRID) [PMID 33961781]; MACROH2A2 (IntAct/BioGRID) [PMID 28514442, 33961781]; MYBBP1A (BioGRID) [PMID 33961781].
ZFP62 interacts with NDEL1 (IntAct) [PMID 31413325]; NEIL1 (BioGRID) [PMID 33961781]; NPM1 (IntAct/BioGRID) [PMID 26186194, 28514442, 33961781]; NPM3 (BioGRID) [PMID 33961781]; PPAN (IntAct/BioGRID) [PMID 28514442, 33961781]; PRDM5 (IntAct/BioGRID) [PMID 28514442]; PRKRA (BioGRID) [PMID 33961781]; PUM3 (IntAct/BioGRID) [PMID 28514442, 33961781]; PURG (BioGRID) [PMID 33961781]; RARA (BioGRID) [PMID 26186194, 28514442, 33961781]; RBM19 (BioGRID) [PMID 33961781]; RBM34 (IntAct/BioGRID) [PMID 28514442, 33961781]; RBM4 (IntAct/BioGRID) [PMID 28514442, 33961781]; REXO4 (BioGRID) [PMID 33961781]; RNF113A (BioGRID) [PMID 35819319]; RNF4 (BioGRID) [PMID 29180619]; RPL13 (BioGRID) [PMID 33961781]; RPL13A (BioGRID) [PMID 33961781]; RPL14 (IntAct/BioGRID) [PMID 26186194, 28514442, 33961781]; RPL15 (BioGRID) [PMID 33961781]; RPL17 (BioGRID) [PMID 33961781]; RPL19 (BioGRID) [PMID 33961781]; RPL28 (BioGRID) [PMID 33961781]; RPL30 (IntAct/BioGRID) [PMID 28514442, 33961781]; RPL36 (BioGRID) [PMID 33961781].
ZFP62 interacts with RPL37A (IntAct/BioGRID) [PMID 28514442, 33961781]; RPL7 (BioGRID) [PMID 33961781]; RPL7A (BioGRID) [PMID 33961781]; RPLP0 (BioGRID) [PMID 33961781]; RPS9 (BioGRID) [PMID 33961781]; RRP8 (IntAct/BioGRID) [PMID 28514442, 33961781]; SRP14 (BioGRID) [PMID 33961781]; SRPK2 (BioGRID) [PMID 33961781]; SRSF4 (BioGRID) [PMID 33961781]; SRSF5 (BioGRID) [PMID 33961781]; SRSF6 (BioGRID) [PMID 33961781]; SSRP1 (BioGRID) [PMID 35271311]; ZBTB47 (BioGRID) [PMID 33961781]; ZNF2 (IntAct/BioGRID) [PMID 28514442, 33961781]; ZNF346 (BioGRID) [PMID 33961781]; ZNF467 (BioGRID) [PMID 33961781]; ZNF48 (BioGRID) [PMID 33961781]; ZNF668 (BioGRID) [PMID 33961781]; ZNF71 (IntAct/BioGRID) [PMID 28514442, 33961781].